microRNA set: sno(s)RNA-containing ribonucleoprotein complex (GO:0005732)
Species: Mus musculus
Database: miEAA, GO Annotations indirect mature

microRNAs (15):
- mmu-miR-27a-3p
- mmu-miR-767
- mmu-miR-495-3p
- mmu-miR-27b-3p
- mmu-miR-425-5p
- mmu-miR-673-5p
- mmu-miR-3966
- mmu-miR-337-3p
- mmu-miR-3058-5p
- mmu-miR-770-5p
- mmu-miR-1192
- mmu-miR-802-5p
- mmu-miR-5125
- mmu-miR-203-3p
- mmu-miR-5123
